Cell type: Npcs, Brain
Species: Homo sapiens
Database: singleCellBase
Papers: Neuronal impact of patient-specific aberrant NRXN1alpha splicing | Loss of function of the mitochondrial peptidase PITRM1 induces proteotoxic stress and Alzheimer disease-like pathology in human cerebral organoids
Tissue: Brain

Markers, PMID 31784728 (2):
NESTIN, PAX6

Markers, PMID 32632204 (4):
- UBE2C (ubiquitin conjugating enzyme E2 C)
- MKI67 (marker of proliferation Ki-67)
- TOP2A (DNA topoisomerase II alpha)
- CENPF (centromere protein F)
